Organism: Homo sapiens
Source: miEAA, NPInter mature

microRNAs (15):
hsa-miR-137-3p, hsa-miR-3143, hsa-miR-1207-3p, hsa-miR-515-3p, hsa-miR-519e-3p, hsa-miR-218-2-3p, hsa-miR-877-3p, hsa-miR-1228-3p, hsa-miR-421, hsa-miR-769-3p, hsa-miR-2114-3p, hsa-miR-4270, hsa-miR-1272, hsa-miR-652-3p, hsa-miR-328-3p

microRNA set: POM121
